Organism: Mus musculus
Source: DIANA-TarBase v9

Targets supported by HITS-CLIP (1):
- Zfp595 (zinc finger protein 595)

microRNA: mmu-miR-1191b-3p
